GO term: alpha-mannosidase activity
Species: Candida albicans SC5314
Database: Gene Ontology annotations
Description: Catalysis of the hydrolysis of terminal, non-reducing alpha-D-mannose residues in alpha-D-mannosides.
Identifier: GO:0004559
Parent terms: is a mannosidase activity
Child terms with annotated genes: mannan endo-1,6-alpha-mannosidase activity (2); mannosyl-oligosaccharide mannosidase activity (2)
Aspect: molecular function
Evidence codes: IBA biological aspect of ancestor

Genes annotated directly (1):
- AMS1 (alpha-mannosidase): enables, IBA

Further genes annotated to more specific terms (3):
DFG5, MNS1, DCW1
